Organism: Homo sapiens
Source: DisGeNET, all sources
Class: Disease or Syndrome

Score 0.1 to 0.3 (5):
CRP, IL7R, ZMPSTE24, COG4, SERAC1

Score below 0.1, mostly text-mined (48):
- IL6 (interleukin 6)
- FCGR1A (Fc gamma receptor Ia)
- IL10 (interleukin 10)
- MBL2 (mannose binding lectin 2)
- MFGE8 (milk fat globule EGF and factor V/VIII domain containing)
- TNF (tumor necrosis factor)
- VDR (vitamin D receptor)
- CD14 (CD14 molecule)
- CIRBP (cold inducible RNA binding protein)
- MAPK14 (mitogen-activated protein kinase 14)
- CSF2 (colony stimulating factor 2)
- CSF3 (colony stimulating factor 3)
- EGF (epidermal growth factor)
- IL1A (interleukin 1 alpha)
- IL4 (interleukin 4)
- LAMC2 (laminin subunit gamma 2)
- PIK3CA (phosphatidylinositol-4,5-bisphosphate 3-kinase catalytic subunit alpha)
- PRKAA1 (protein kinase AMP-activated catalytic subunit alpha 1)
- PRKAA2 (protein kinase AMP-activated catalytic subunit alpha 2)
- PRKAB1 (protein kinase AMP-activated non-catalytic subunit beta 1)
- PRSS1 (serine protease 1)
- S100A1 (S100 calcium binding protein A1)
- S100A12 (S100 calcium binding protein A12)
- S100B (S100 calcium binding protein B)
- CXCL12 (C-X-C motif chemokine ligand 12)
- ST14 (ST14 transmembrane serine protease matriptase)
- TLR4 (toll like receptor 4)
- CXCR4 (C-X-C motif chemokine receptor 4)
- EOS (eosinophilia, familial)
- HDAC6 (histone deacetylase 6)
- NAMPT (nicotinamide phosphoribosyltransferase)
- RIPK3 (receptor interacting serine/threonine kinase 3)
- PART1 (prostate androgen-regulated transcript 1)
- MBL3P (mannose-binding lectin family member 3, pseudogene)
- GDE1 (glycerophosphodiester phosphodiesterase 1)
- IL17D (interleukin 17D)
- MYDGF (myeloid derived growth factor)
- RETN (resistin)
- HAMP (hepcidin antimicrobial peptide)
- ZNF410 (zinc finger protein 410)
- NOD2 (nucleotide binding oligomerization domain containing 2)
- BCL11B (BCL11 transcription factor B)
- IL33 (interleukin 33)
- IL27 (interleukin 27)
- MIR150 (microRNA 150)
- MIR15A (microRNA 15a)
- MIR300 (microRNA 300)
- MIR1290 (microRNA 1290)

Disease: Sepsis of the newborn
UMLS: C0456103
